# colon epithelial cell migration (GO:0061580)

Organism: Homo sapiens
Source: miEAA, GO Annotations indirect mature

microRNAs (18):
hsa-miR-122-5p, hsa-miR-224-5p, hsa-miR-3190-5p, hsa-miR-320e, hsa-miR-3672, hsa-miR-3675-3p, hsa-miR-383-3p, hsa-miR-454-5p, hsa-miR-4684-5p, hsa-miR-4786-5p, hsa-miR-505-5p, hsa-miR-652-5p, hsa-miR-6849-3p, hsa-miR-6864-3p, hsa-miR-6874-5p, hsa-miR-769-5p, hsa-miR-7850-5p, hsa-miR-941
